Organism: Homo sapiens
Source: Enrichr library Rummagene kinases
Set type: gene sets mined from supplementary tables of open-access papers
Resource: https://rummagene.com/

Genes (575):
CLN8, SCRG1, WASL, MT3, ATP5IF1, PA2G4, SSR4, SLIT2, NEO1, SRSF6, TMX4, EGLN2, GRHL1, SH3D19, LDHA, GLRX2, RPL17, PRPF4, GORASP1, ERCC6L, SLC25A29, SNAPC1, SP100, ABTB2, GLIS3,
CBX3, GMNN, BMP8A, SCUBE1, PPP1R3C, HSD17B6, MMS19, ANXA4, ELL2, PTDSS2, ADIPOR2, SDHA, AMIGO2, IGFBP4, AGRN, ACTN1, EGR1, AKAP5, DPY19L4, PFKM, DLGAP5, LZTFL1, UBA5, SBK1, CCNB1,
ANXA1, TMEM62, PATZ1, IFITM2, APOBEC3G, CMTM6, PITRM1, SCAMP1, ADARB2, RPL39, POSTN, CYP2R1, RETSAT, POLR1A, RSF1, MKNK2, SPTBN1, NFAT5, PTTG1, MX1, SMIM3, DNAJB2, BORA, TRIB1, B3GNT9,
MSH6, TCF12, BRICD5, SP110, HBG2, PDXK, APOBEC3B, MED15, CTPS1, CASP3, ETV1, SNRPD1, S100A4, CALCOCO1, APOE, USP10, UBE2NL, H3C14, HSP90AA4P, SKIC3, TULP3, IFRD1, LAMA3, SH3BP4, MIS18A,
POMT1, TNFRSF1A, PSMC6, DMD, GRID2, PPP2CB, WRNIP1, UBE2L6, APOC2, TGFA, CCND1, CSNK1D, AKT2, SCRN1, SLC43A1, FBXO31, RECQL, PBX1, IDH3A, ZNF189, MANF, POLR2J, COMMD7, POLDIP3, ARSJ,
E2F2, SLBP, RSRC2, GPC6, ZNF852, DPY19L2P2, DNAJC7, SLC39A6, UBE2C, CSNK2B, POLR2J3, DUSP1, TNFAIP8, CDC27, PTTG2, RIN2, FMNL2, ATP8A1, LAPTM5, FOXN3, MAP3K8, SLC27A2, EFNA1, H3C13, SGCB,
PCDH17, CD164, ACAT1, GRB2, NQO1, SSB, NUDCD1, ATP13A2, PRDX3, HDAC4, PLAG1, SOS2, BLOC1S1, MCM2, KMT2A, SLC16A6, RABGAP1L, COL15A1, CLMP, OS9, A2M, LAPTM4A, PHF21A, NADK, OXR1,
DHX15, KLHL7, EIF1, HDAC2, GCLM, EBP, SMARCB1, H2AC4, SRSF7, YWHAB, GPSM3, ADSL, H3C15, PPP6C, BICC1, PLXNB2, MTOR, EEF1E1, ANKRD28, TOP2A, GSN, NUDT2, PABPC3, SMAD2, PRC1,
LTB4R2, GTF2A1, CDCA5, HDAC8, ARPP19, CLTB, CTBP2, FHL2, ATRNL1, RACGAP1, ARL2, EPHB3, HES1, PHKA2, TFE3, PURB, EFNB1, SORL1, PDE9A, NINJ2, CEP72, HSP90AA1, ALKBH8, ZFYVE28, PLCB4,
SERPINE2, RAF1, RHOB, DGKI, AGFG2, TSKU, NUP50, DDX1, ANP32B, CDK6, BMP8B, PICALM, PCDHB5, ASPH, PSMD5, CDT1, SCOC, NHSL3, LITAF, RHOBTB3, TSG101, GART, NIT2, DCP2, PALLD,
SUMO2, SLC35G2, UBE2N, DST, GRWD1, MORF4L2, CTTN, UGCG, PIK3R3, IFITM3, NAF1, LYPLAL1, CDKN2C, SHE, GLI3, GTF2F1, KLF11, ROCK1, AKAP1, RBBP4, USP9X, SERPINA3, ARFGEF1, NTAQ1, TMEFF1,
RANBP2, SEC61B, MTMR1, ARHGAP12, KLF10, PYCARD, GPR146, MX2, NR1H2, HOXD11, COL6A1, MET, POLD3, GCAT, FMR1, VEGFA, WARS1, SELENOS, ECPAS, SALL4, SLC66A2, APOBEC3F, DARS1, MEIS2, SNF8,
DGKA, CKAP4, ZNF267, FJX1, CCNY, SPDL1, LAMC1, MSANTD3-TMEFF1, NAP1L4, MT2A, APOBEC3H, GJB2, NACC2, LRPAP1, PEX11A, MIGA2, GFPT2, PDLIM7, ANGPTL2, HEXB, S100B, RNF145, ABL1, ALG1, AAR2,
ERN1, VAMP5, SLC7A5, TCF3, CHIC2, RIPK4, ASAP1, DPY19L2P1, EYA3, ANK3, ALDH2, ARHGEF2, MMS22L, RRP15, MT1X, PLD3, BCL11A, JARID2, SDHC, EDIL3, DPP7, TIMM17A, CPNE1, EXOSC3, YBX3,
PPIA, LMNA, SMAD4, TIMM44, RECK, TOPORS, MRPS18B, PTTG3P, CHPF, DNAJC15, HSPBAP1, TRAPPC3, UBL4A, ELOVL6, KHDRBS3, AGFG1, PLTP, XPO7, MNAT1, SRRM1, RBM25, PFKL, DNAJB6, SLC35B2, ATF7,
SOX10, PABPC1, OGT, TGFBR1, AFF2, CHD1, ABHD8, THOC1, TESK2, DEPTOR, TPRG1L, PPP2CA, SRD5A1, FBXL5, ACTN4, CDK5, DEGS1, C1R, SCAP, GPATCH2L, TRIM44, NALF2, MLLT3, UPF2, MCM3AP,
PTPN12, ARMCX1, RSRC1, SLC16A2, RRBP1, ADIPOR1, DPY19L2, H2AC8, CLN6, HBG1, DNMT1, MPI, ARHGAP32, VPS26A, STAT1, MCAM, BLMH, APOBEC3D, TCFL5, PIK3CB, TMPO, ABCB7, BACH1, IPO8, GPC3,
E2F3, ATP6V0E1, TSR1, DDX47, THEMIS2, PCYT1B, HSPA9, NUF2, RPS6KB2, MEGF9, PRR13, NIN, ELOC, HOXD8, NUDT1, CCNB2, FDXR, PFN2, ERG28, FAM219B, N4BP2L1, SLC25A53, RAB33A, USP34, UPP1,
PARP4, SEMA3B, GPM6A, NF1, RAP2C, TMCC3, SH3TC1, SEMA4D, PWP1, ADRB2, GLIPR2, HELLS, EPB41L4B, PML, CAT, ORC4, MAD1L1, PLGRKT, ITGB3, SMARCD1, PYGB, YEATS4, CAMK2G, CSNK1G3, KAT6B,
PKP4, DCT, SEMA5A, KLHL14, TMEM45A, FXYD6, SLC39A14, EIF4G2, POLR2J2, PTK2, HCCS, NASP, BMPR1A, SH3BGRL, BRD7, CD36, NAV3, APBB2, NUP133, IDH2, ATG5, PINK1, ADORA2B, B4GALT6, B3GNT5,
DDX23, CUL4B, CDK4, BRD8, HMMR, FURIN, PLAC1, STK38L, CHTOP, HBB, TK2, JAG1, ATP7B, MEF2C, DDR1, MCM7, WDR19, MXD1, MARCKSL1, EDA, TYW5, IPO5, RGS12, CCNG1, TNPO3,
MAP4K1, ALG1L2, SKIL, BCL10, TMEM230, HSPB1, RARS1, IRAK2, FXYD6P3, WRN, CSE1L, PKMYT1, ANKFY1, SBF2, CCT6A, PLCE1, ZKSCAN7, KIF3C, BATF3, KRIT1, CENPM, CERS4, MKI67, ADA, NDUFS4,
NEDD4L, ADAM10, CORO1B, SHMT1, CSK, SUPT16H, SRR, RAB29, ACOX1, NISCH, FBXO21, TBC1D16, LYRM1, PLK4, QPRT, RAD51AP1, KITLG, EP300, PTPN9, PRPF40A, CS, HBD, MED17, GSK3B, SACK1G

Set: PMC5896562-NIHMS882515-supplement-Supp Table 4.xlsx-GSEA Genesets Analyzed-PDK3 PDK3
Study: PMC5896562
